Gene list: MP0002108 abnormal muscle morphology
Species: Mus musculus
Database: Enrichr library MGI Mammalian Phenotype Level 3
Set type: genes associated with a phenotype

Genes (644):
KNK, Pomgnt1, Gpr4, Mybpc3, Slc8a3, Atg5, Mtor, Pnpla2, Rxra, mt-Co1, Sgcb, Pdgfb, Ighmbp2, Slit3, Mapk7, Cox10, Myof, Nppb, Fgfr2, Ski, Tgfb2, Skmw10, LSQ1, Plec, Dnajc5,
Ttn, Ppargc1a, Skmw17, Hey2, Hspb2, Ctbp1, Pdgfrb, Jmjd6, Scn4a, Tbx1, Pik3r1, Slc8a1, Zfp36l1, Comp, Erbb3, Otx2, Twist2, Vcp, Pdha1, Xirp1, Bin1, Foxp1, Fbn2, Srl, Gjc1,
Bag3, Fkbp1a, Mdmsc3, XLCH, Rbp4, Dst, Pik3ca, Smn1, Erbb2, Hif1an, Tshz3, Mwq5, Hrc, Pcsk1, Gja1, Efemp1, Cth, Fli1, Mgat2, Foxc2, Flnc, Hoxd13, Actg1, Casr, Mycbp2,
Hoxb1, Mycn, Trim63, Csrp3, Skmw15, Drosha, Pik3cg, Wnt10b, Pla2g4a, Txnrd2, Slc6a6, Aph1a, Hhex, Esr1, Mwq2, Pdpn, Chd2, Ncoa6, Meg3, Mstn, Mtmr14, Adam12, Ptcd2, Ramp2, Trex1,
Lox, Bckdk, Cacnb3, Mir208a, Ptprd, Abca5, Dlx5, Nodal, Nf1, Fmod, Vav2, Ahsg, Dmd, Supv3l1, Ednrb, Pdgfra, Eef1a2, Rock1, Ripply2, Thbs1, Ntf3, Lpar4, Grb10, Musk, Myl2,
Mmp14, Adam17, Hadhb, Rara, Rbpj, Nkx2-5, Mpzl3, Large1, Phip, Sod2, Hoxa1, Dnase2a, Ercc1, Atp2a1, Lep, Pax6, Ubp1, Tspy-ps, Nup214, Skmw9, Vms2, Mpo, Trio, Ckm, Kdr,
Mtm1, Jarid2, Agrn, Adra1a, Col1a2, Mcoln1, Gaa, Chrne, Hoxc10, Mdmsc4, Tnnt2, Pitx2, Cxcr4, Sphk1, Myoz2, Col13a1, Sgca, Dysf, Myoz1, hph1, Acvrl1, Nr1d1, Egln1, NMF118, Actb,
Rb1cc1, Ocln, Myh10, Runx3, Med1, Mkx, H2-Ab1, Msgn1, Thbs2, Hspg2, Gfra1, Lgals1, Cdh2, Ret, Htr2a, Tmem38a, Pax9, Ahr, Med24, Fgfrl1, Kdm3a, Hoxd10, Tnni3, Afg3l2, Plxnd1,
Skmw7, Mrtfb, Col6a1, Smad5, Clcn1, Cdkn1a, Men1, Cybb, Igf1r, Maml1, Megf8, Traf2, Adcyap1, Gsc, Rptor, Tfb1m, Mtbcq7, 2610005L07Rik, Ccl2, Scn5a, Jup, Chkb, Cflar, Sypl2, Agtpbp1,
Klf2, Skmw2, Prdm1, mt-Rnr2, Trim32, Tgfbr3, Gys1, Tmod1, Myo18b, Emd, Tiparp, Skmw1, Csrp2, Sh3pxd2b, Cyp11b2, Met, Skmw14, Pdlim3, Alpl, Hoxa3, Dnm3os, Myf6, Skmw5, Cav2, Ackr3,
Hif1a, Mir208b, Myh6, Vdac3, Ttpa, Gars1, Lama4, Calcrl, Man2b1, Lama2, Syt7, Dll4, Hadha, Sox15, Itgb1, Rbl2, Adipoq, Fst, E2f1, Mrtfa, Esr2, Lmo7, Map2k5, Cacna2d2, Jund,
Cdkn1c, Psap, Cav3, Mecom, Arsb, Pax3, Enpp1, Trp53, Mir133a-1, Foxk1, Skmw11, Zfpm2, Mef2d, Mmp9, Ilf3, cod, Eif2ak4, Naca, Parl, Adarb1, Apoe, Hexim1, Mdmsc5, Cisd2, Hdac2,
Efnb2, Scyl1, Map3k3, Dmrt2, Lats2, Myh1, Idua, Ate1, Atp7a, Vms1, Pmp22, Efemp2, Hbegf, Ubr1, Cryab, Hlx, Pfkm, Bgn, Vps54, Etv1, Epo, Six1, Mylpf, Dll3, Arid5b,
Trdn, Tgfb1, Ryr2, Ovol2, Tk2, Cacna1h, Tbx15, Foxc1, Cacnb1, Ano1, Ank, Vegfa, Trim55, Ep300, Ptprj, Adipor1, Ephb4, Skmw4, Mdmsc2, Ren1, Igf1, Syne1, Skmw12, Wt1, Lmx1b,
Grk2, Clu, Tyro3, Nfatc3, Mdmsc6, Col14a1, Stk11, Foxj3, Uchl3, Myh11, Aldh1a2, Sun1, Crk, Myod1, Bub3, Dock1, Cdc73, Mbnl1, Tek, Slc2a4, Col19a1, Casp8, Ltn1, Foxg1, Myc,
Ecel1, Shh, Pax1, Hdac4, Rb1, Bmp4, Fzd4, Vav3, Hand1, Epc1, Csnk2a1, Dnm2, Nrg1, Wnk1, Myog, Myo1e, Fgfr1, Ncf1, Xirp2, Baz1b, Mest, Smtnl1, Notch3, Acadm, Smad7,
Fgf16, Inpp5k, Tab1, Mdmsc1, Mesp2, Sec61a1, Ptpn11, Plin1, Myl1, Lmna, Has2, Tead1, Mwq1, Dnaja3, Des, Cdkn2a, Nppa, Cxadr, Myf5, Mospd3, Mapk14, Bmp10, Egr3, Mskt4, Tcf15,
Zfp950, Ppp3ca, Xbp1, Tll2, Vcl, Plod1, Mwq3, Egfr, Hoxc4, Bmal1, Hoxb4, Skmw16, Trim54, Casq2, Notch1, Atp2a2, Sgcd, Myt1, Hmbs, Klf5, Prkcd, Pdpk1, Rac1, Mtbcq4, Trim72,
Pkd1, Dcn, Hand2, Aifm1, Hopx, Rictor, Ngfr, Igfbp3, Nr2f2, Kl, Hif3a, Xdh, Ifrd1, Shc1, Skmw8, Ldb3, Pgr, Ikbkb, Ihh, Irak1, Edn1, Bach1, Ntrk1, Als2, Ctnnb1,
Pcolce, Eln, Mswtq1, Srf, Foxh1, Meox1, Mskt2, Obscn, Bcar1, Gata4, Dtna, Actn3, Tnmd, Neb, Acadvl, Fxn, Akt1, Zfand5, Myocd, Bcl6, Mnx1, Neurl2, Adam19, Ppara, Erbb4,
Disp1, Ltbp4, Smyd1, Ptch1, Serp1, Fn1, Tcap, Araf, Mskt5, Ptrh2, Lbx1, Fkrp, Fgf6, Gdnf, Fes, Kras, Pdgfa, Vms3, Hsd17b7, Insr, Rapgef1, Fadd, pma, Sptbn1, Slc18a3,
Cacna1s, Map3k7, Mwq4, Angpt1, Htr2b, Ryr1, Ube4b, Ier3, Hbb-b1, Itgav, P3h1, Calr, Ctns, Myl7, Ltbp1, Dnm1l, Csf1, Mgp, Twist1, Mesp1, Sgpl1, Tbx5, Il6, Cdk2, Skmw6,
Tln2, Bcl9, Bmpr1a, Sos1, Rela, Col15a1, Parva, Jag1, Sgcg, Pten, Bax, Cdkn1b, Nos1, Eya1, Scn8a, Snap25, Lum, Atxn1, Sirt7, Pax7, Rtel1, Polg, Nog, Usp14, Dag1,
Fxr1, Hip1, Gulo, Pkp2, Jph1, Abl1, Egln2, Casq1, Tgfbr1, Acta1, Hoxa2, Eng, Kifap3, Dll1, Fgf8, Bcl2, Actc1, HPLD, Hdac7, Notch2, Hba-a1, Chat, Myh4, Mbnl2, Ptprb,
Mir145a, Serpind1, Cav1, Srpk3, Tgfa, Fbn1, Rps6kb1, Hey1, Scx, Ppp3cb, Hdac5, Gne, Dmpk, Pdc, Musz2, Skmw18, Plekha1, Ptgs2, Mef2c, Cebpb, Hoxd12, Ednra, Npr1, Chrng, Skmw13,
Skmw3, Gab1, Isl1, Mtgq4, Mterf3, S1pr1, Foxm1, Itga7, Ankrd17, Agtr2, Wasf2, Mir143, Terc, Jph2, Capn3, Mtbcq2, Dlx2, Lims1, Meox2
